single-stranded DNA helicase activity
Pseudomonas aeruginosa PAO1, Gene Ontology annotations

Catalysis of the reaction: ATP + H2O = ADP + phosphate, in the presence of single-stranded DNA; drives the unwinding of a DNA helix.

Identifier: GO:0017116
Synonyms: single-stranded DNA-dependent ATP-dependent DNA helicase activity; single-stranded DNA-dependent ATPase activity; ssDNA-dependent ATP-dependent DNA helicase activity; ssDNA-dependent ATPase activity
Parent terms: is a DNA helicase activity
Aspect: molecular function
Evidence codes: IBA biological aspect of ancestor

Genes annotated directly (2):
- PA2613 (recombination factor protein RarA): enables, IBA
- recD (exodeoxyribonuclease V subunit alpha): enables, IBA
